# Huntington Disease

Organism: Homo sapiens
Source: Harmonizome dataset HuGE Navigator Gene-Phenotype Associations
Set type: phenotype
Association: gene-phenotype associations by automated GWAS curation
Measurement: genetic association by text-mining

A neurodegenerative disease and an autosomal dominant disease that is characterized by unwanted choreatic movements, behavioral and psychiatric disturbances and dementia and has_material_basis_in expansion of CAG triplet repeats (glutamine) resulting in neuron degeneration affecting muscle coordination, cognitive abilities. (Human Disease Ontology, DOID_12858)

Genes (58):
ADH1A, ADORA2A, ANKK1, APOE, ATG16L1, ATG3, ATG5, ATG7, ATN1, ATXN1, BDNF, BECN1, C9orf72, CBS, CNR1, COMT, CREBBP, DMPK, DRD2, DRD4, ERDA1, FEN1, FMR1, FTL, GRIK2,
GRIN2A, GRIN2B, GSTO1, GSTO2, HAP1, HDAC1, HIP1, HTT, JPH3, KALRN, LRRK2, MAP2K6, MAP3K6, MAPT, MTHFR, MTR, MTRR, NPY, NPY1R, NPY2R, NPY5R, OGG1, PEX7, POU3F2, PPARGC1A,
PRNP, SLC2A3, SLC6A3, STH, TBP, UCHL1, XPC, ZDHHC17
